Relations of Homo sapiens SSH1 in curated interaction databases, through Pathway Commons

SSH1 interacts with ACTA1 (IntAct) [PMID 15660133]; ACTA2 (IntAct/BioGRID) [PMID 28514442, 33961781]; ACTB (IntAct/BioGRID/HPRD) [PMID 11832213, 28514442, 33961781]; ACTBL2 (IntAct/BioGRID) [PMID 28514442, 33961781]; ACTN4 (IntAct/BioGRID) [PMID 27880917]; AFG3L2 (BioGRID) [PMID 28675297]; AKT1 (BioGRID) [PMID 25100728]; ARPC2 (IntAct) [PMID 17350576]; ATF1 (BioGRID) [PMID 27432908]; BMI1 (IntAct) [PMID 34316702]; CBX1 (IntAct) [PMID 21888893]; CCT8L1P (BioGRID) [PMID 27432908]; CDIPT (BioGRID) [PMID 28675297]; CFL1 (BIND/IntAct/BioGRID/HPRD) [PMID 11832213, 15660133, 21525957, 25100728, 32015554]; CFL2 (HPRD) [PMID 12684437]; CORO1B (IntAct/HPRD) [PMID 17350576]; CORO1C (BioGRID) [PMID 27432908]; CPVL (BioGRID) [PMID 28675297]; DSTN (BioGRID) [PMID 11832213]; EFHD2 (BioGRID) [PMID 28675297]; EGFR (BioGRID) [PMID 28065597]; ELAVL1 (BioGRID) [PMID 19322201]; ERBB2 (BioGRID) [PMID 28065597]; EZH2 (BioGRID) [PMID 27634302]; FBXW11 (BioGRID) [PMID 25515538].
SSH1 interacts with FLNC (BioGRID) [PMID 28675297]; FYN (BioGRID) [PMID 33961781]; GSN (IntAct/BioGRID) [PMID 28514442, 33961781]; H2AC11 (BioGRID) [PMID 33961781]; H2AC13 (BioGRID) [PMID 33961781]; H2AC15 (BioGRID) [PMID 33961781]; H2AC16 (BioGRID) [PMID 33961781]; H2AC17 (BioGRID) [PMID 33961781]; H2AC21 (BioGRID) [PMID 33961781]; H3-7 (BioGRID) [PMID 33961781]; HAX1 (BioGRID) [PMID 28675297]; HSPA4 (BioGRID) [PMID 28675297]; HSPA4L (BioGRID) [PMID 28675297]; IGF1R (BioGRID) [PMID 28065597]; INSR (BioGRID) [PMID 28065597]; IRS4 (BioGRID) [PMID 25100728]; KIAA1671 (IntAct/BioGRID) [PMID 27880917]; LIMK1 (BIND/IntAct) [PMID 15660133]; LIMK2 (BIND) [PMID 15660133]; MYH10 (IntAct/BioGRID) [PMID 27880917]; MYO1C (IntAct/BioGRID) [PMID 26496610]; MYO1D (IntAct/BioGRID) [PMID 27880917]; MYO5A (IntAct/BioGRID) [PMID 27880917]; MYO5B (IntAct/BioGRID) [PMID 27880917]; NDUFA4 (BioGRID) [PMID 28675297].
SSH1 interacts with NECTIN2 (IntAct/BioGRID) [PMID 30021884]; OXSR1 (BioGRID) [PMID 28675297]; PAK4 (BIND) [PMID 15660133]; PGM3 (BioGRID) [PMID 28675297]; POTEI (BioGRID) [PMID 33961781]; PPTC7 (BioGRID) [PMID 28675297]; PSMB2 (BioGRID) [PMID 28675297]; PSMD2 (BioGRID) [PMID 28675297]; RAD23B (BioGRID) [PMID 28675297]; RCN1 (BioGRID) [PMID 28675297]; SCIN (IntAct/BioGRID) [PMID 27880917]; SSRP1 (BioGRID) [PMID 33961781]; SVIL (IntAct/BioGRID) [PMID 27880917]; TECR (BioGRID) [PMID 28675297]; TMOD2 (IntAct/BioGRID) [PMID 28514442, 33961781]; TMOD3 (IntAct/BioGRID) [PMID 28514442, 33961781]; TOP3B (BioGRID) [PMID 35748872]; TRIM25 (BioGRID) [PMID 29117863]; UMPS (BioGRID) [PMID 28675297]; VIRMA (BioGRID) [PMID 29507755]; YWHAB (IntAct/BioGRID) [PMID 15159416, 19329994, 27432908, 28675297]; YWHAE (IntAct/BioGRID) [PMID 27880917, 28675297]; YWHAG (IntAct/BioGRID) [PMID 27432908, 28514442, 28675297]; YWHAH (BioGRID) [PMID 27432908, 28675297]; YWHAQ (IntAct/BioGRID) [PMID 15660133, 19371722, 27432908, 28675297].
SSH1 interacts with YWHAZ (BIND/IntAct/BioGRID) [PMID 15660133, 19371722, 27432908, 28514442, 28675297]; ZNG1A (BioGRID) [PMID 28675297].